# Aland Island eye disease

Organism: Rattus norvegicus
Source: Alliance of Genome Resources disease annotations
Evidence codes: IEA electronic annotation

An eye disease characterized by fundus hypopigmentation, decreased visual acuity, nystagmus, astigmatism, myopia and defective darkness adaptation and has material basis in mutation in the CACNA1F gene.

Associated genes (1):
- Cacna1f (calcium voltage-gated channel subunit alpha1 F): implicated via orthology, IEA based on CACNA1F (Hsa)

Identifier: DOID:0050630
Synonyms: AIED; Forsius-Eriksson syndrome; Forsius-Eriksson type ocular albinism; ocular albinism, type II
Parent terms: is a X-linked recessive disease; is a retinal disease; is a Albinism
